Organism: Candida albicans SC5314
Source: Gene Ontology annotations
Aspect: biological process
Evidence codes: IBA biological aspect of ancestor; IEA electronic annotation; IGI genetic interaction; IMP mutant phenotype

Genes annotated directly (7):
- MNN2 (Mnn2p): acts upstream of or within, IGI with SGD:S000003039 PMID:15725072
- FET3 (ferroxidase): acts upstream of or within, IMP PMID:10517594
- FET34 (ferroxidase): acts upstream of or within, IMP PMID:23579686
- CTR1 (high-affinity Cu transporter): acts upstream of or within, IMP PMID:15256562
- FRP1 (Frp1p): acts upstream of or within, IMP PMID:19623957
- FTH2 (Fth2p): acts upstream of or within, IEA | involved in, IBA
- FTR2 (Ftr2p): acts upstream of or within, IGI with SGD:S000000947 PMID:10807578; IEA | involved in, IBA

Genes annotated directly: involved in, IBA (6):
- FTH1 (Fth1p)
- FTR1 (high-affinity iron permease)
- SMF11
- SMF12 (divalent metal ion transporter)
- SMF13
- SMF3 (putative divalent metal ion transporter)

Further genes annotated to more specific terms (6):
ALS3, CSA2, FET31, FET33, FET99, MRS4

GO term: iron ion transmembrane transport
A process in which an iron ion is transported from one side of a membrane to the other by means of some agent such as a transporter or pore.
Identifier: GO:0034755
Synonyms: iron ion membrane transport; transmembrane iron transport
Parent terms: is a iron ion transport; is a monoatomic cation transmembrane transport
Child terms with annotated genes: heme transmembrane transport (1); iron import into the mitochondrion (1); iron ion import across plasma membrane (8)
